Organism: Homo sapiens
Source: ChEA3 tissue library, other lower GI
Content: genes co-expressed with the factor in samples of this tissue

Co-expressed genes (300):
PDE5A, RP11-292B8.2, PLAG1, SLITRK6, PEG3, FAT3, IL1RAPL1, STOX2, NDUFB4P2, NFU1P2, RBM17P3, IL1RAPL2, LRRN3, RPL17P19, LRRTM3, RP11-479F13.1, LDHAL6DP, CTB-56J15.1, RP11-311B14.1, AC019070.1, COL21A1, RP6-60B16.1, RPS3AP42, CCDC88A, MTND4LP9,
FBN2, TEX15, FOXP2, FAT4, SEPTIN14P12, TMPRSS11A, HFM1, RBM17P2, HINT2P1, PCDH18, RP11-556O9.3, ZGRF1, RP11-673D15.8, KCNT2, ZNF678, ASCL1, AP000857.2, ZEB2, NRXN1, RP11-491H9.3, RIF1, ZNF644, RPL18AP14, RTTN, PYGO1,
RBMS3, CNTNAP2, RP11-342L8.2, RP11-5N19.3, CDK6, RP11-777B9.1, NEXMIF, RP11-209D20.2, SSBP2, LIFR, TET1, RO60, CNTNAP3B, SGO1P1, MTND6P32, VN1R76P, PTPRZ1, HNRNPCP6, ATRNL1, HS6ST2, PPIP5K2, ST6GALNAC3, PTBP2, PAICSP4, SP4,
HNRNPA1P29, TAS2R31, ZIK1, CADM2, PAX9, MATR3, N4BP2, MIB1, AC005307.3, ATF7IP, ZNF518B, PCM1, SAMTOR, DNAJA1P4, RP11-648L3.1, TEX47, ANKRD20A10P, ZNF804B, ZNF484, PPP1R12A, CLASP2, ZBTB37, RP13-395E19.4, PGAP1, ADGRL2,
SOX2, KLF12, TBL1XR1, MAGEE2, RP11-17G11.1, DCP2, NRK, RP11-536C10.3, RP11-160H12.3, ADGRL3, RP11-169K19.1, OVCH2, HECTD2, KNTC1, CAND1, RP11-119H12.4, SH3GL3, OR5P2, KIAA0408, CTD-2265D6.2, ZC3H11D, SEMA3D, RP11-797J4.1, SOX11, SEMA3C,
BRCA2, PCDH9, RANP2, DPPA2P1, DUTP2, AGKP1, HADHAP1, NLGN1, PPP1R3A, RAD51AP2, TAS2R64P, RP11-753G20.2, ZNF638, GPR22, ZNF594, LHX8, ACVR2B, ZNF658, PKIA, GPR87, SOX21, SMAD5, ANKRD50, DYNC2H1, LRP6,
CTD-2146O16.1, ARHGAP28, SLITRK2, OGN, INPP5F, KITLG, SLC5A7, ZNF627, GYPB, CTC-303L1.1, RCBTB2, WNK3, RPS15AP3, RALGPS2, RAD21, GAS2, KLHL4, TMEFF2, RP11-424I3.1, CEP78, MAPK10, TMPO, OR5E1P, POU2F1, PHACTR2P1,
ROBO2, ASPM, TOGARAM1, NUDT19P4, RP1-106C24.1, RP11-263K4.1, ZFP1, MTRNR2L11, ZZZ3, ZNF148, RLF, PHF3, SMARCAD1, OR5P3, SNRPGP12, BRWD1, SERPINE4P, TAS2R50, CTNNA3, ARID2, SACS, PHF14, KCNH7, TAS2R19, HMGA2,
UBE3A, HACE1, TAS2R15P, AC092881.1, BMPR1A, AC073052.1, EML5, SP3, GRHL3, YY1P1, SNX13, HIGD1AP17, HDAC1P1, GPSM2, BRIP1, ZNF334, PHIP, OR5P4P, DICER1, ZNF385D, ZNF354C, ZNF300P1, TPR, TMEM178B, ZNF776,
RFTN2, ARHGAP5, ZNF227, ZNF235, AP000866.1, DZIP3, MPDZ, XPO1, NCAM2, RBL1, INTS6L, RBM12, GS1-165B14.2, SNRPGP1, TUSC3, KNL1, RAB9B, HECTD1, SENP6, SPRED1, FRMPD4, KIF15, MSH6, ZNF43, RP11-261B23.2,
RP11-656G20.1, MDGA2, USP37, CPSF6, ASF1A, CTD-2566J3.2, RICTOR, TET2, G2E3, SLF1, TXNP5, AMELX, AQR, OR11A1, CASD1, CENPI, FIGNL1, ARHGAP19, NUDT4, CAPNS2, TAS2R43, RP11-351O1.3, PTAR1, ZNF286A, GFRA1,
KIF20B, DCAF16, ZMYM2, TAS2R46, FUBP1, ZNF711, RP11-381E24.4, WDR74, PDE1C, NOVA1, ZNF804A, TAS2R30, SCEL, ZNF280D, NUP155, CNTN4, ADGRB3, CEP170, ITGA8, DTL, STAG1, CDK14, RP11-713H12.2, GAB1, TATDN2P3

Transcription factor: RARB (retinoic acid receptor beta)
